# ZNF486 (zinc finger protein 486)

Organism: Homo sapiens
Source: ChEA3 tissue library, circulatory
Content: genes co-expressed with the factor in samples of this tissue

Co-expressed genes (300):
ZNF713, TRIM13, RC3H1, RO60, ETNK1, ZNF660, ZBTB8A, ABRAXAS1, TNRC6B, ZNF677, FBXL20, RPP14, LRRC57, ZKSCAN3, RFTN2, ELK4, PLEKHA3, LRRC74B, TOR1AIP2, PELI2, MBTD1, ARIH1, XPNPEP3, ZNF8, PAPOLG,
DGKE, MTPAP, ZNF493, DCAF16, ZNF665, ABHD18, CYP3A5, ACVR2B, RUNX1T1, ANKS4B, ZNF652, ST8SIA4, RNF152, ZNF345, MAS1, OPRD1, ZNF43, SH3BP2, ZNF234, TAF8, HYCC2, ZNF254, ZNF273, ATP6V0A2, CA5A,
TMEM33, GATAD2B, RP11-111M22.2, PGBD4, TOGARAM2, FOXP1, NANOG, ZNF253, MDM4, SNTB2, MOBP, SCIN, RP11-10O17.1, RAB33B, ZFAND4, AP4S1, CHST12, CYP1A2, C12orf60, TMEM170A, CNOT2, GPLD1, PIAS2, ZNF101, BROX,
ZNF969P, ZNF121, ZNF662, EML6, NPFFR1, ERCC4, PLA2G4D, RSKR, EXOSC6, RP5-1198O20.5, NFATC3, C2orf68, DNMT3A, GPM6B, PCMTD1, ZNF284, DUSP19, FAM221A, CEP43, AC010287.1, DR1, FOXL2NB, PLA2G2D, SDK2, TRAPPC2,
TRIM72, ZNF382, PIGM, SUZ12P1, ZNF835, THAP5, SEC14L6, ZNF785, GDAP2, NAPG, VWA5B1, NT5DC3, ZNF385C, PPP3CA, ZNF268, PTCHD1, CYP4F8, TCEANC, SYNJ2BP, ZNF566, RAB12, SEPTIN14, RUFY2, BCORP1, SLC30A7,
STRN3, CFAP251, ZNF286B, ZBTB8B, NCOA1, KLHL33, FAM227A, STYX, ARPP19, ST8SIA1, ZNF568, AC000367.1, KLLN, E2F5, C16orf54, TMEM68, EIF4E, RAPGEF4, CFAP68, SLX4IP, FRRS1L, ZNF527, CDKL1, CHDH, MLLT3,
REEP3, KCNA7, GANC, SAR1B, CIPC, RPS6KA5, TTC33, DRAXIN, ZNF891, MEIOC, ZNF430, TMEM266, VDAC1P8, MRPL42, CTC-281F24.3, ZNF738, SLC24A4, ZNF426, PCDHGA8, TTYH1, SUDS3, ZNF587, DCUN1D1, GSTO2, CFAP97D1,
GIPR, GPALPP1, MOGAT3, MARVELD3, GCNT3, SKIL, ZNF766, FZD3, PTBP2, TFPI, MTHFD2L, ZNF674, ZC3HAV1L, EPB41L4A, CTCFL, DMAC2L, RNF157, ARL5B, MGA, ZBTB3, SAG, RP11-484L7.1, EFNA5, YY1, ETV6,
NFIB, MTR, PPP1R15B, ZNF431, STXBP4, IBA57, ZBED5, METTL21A, LILRA2, RP11-307A17.2, ABHD1, TRIM38, RNF2, VENTX, KLF3, TMEM64, VPS53, CTD-2521M24.4, SLC15A1, PAN3, ZNF836, ETFBKMT, SRARP, PDS5B, FOXN2,
ZNF813, BACH2, CNNM2, SCRG1, DNAL1, RFX3, TMEM150C, TMEM168, TMEM41B, AP003068.18, DPP8, ZNF383, ICE2, SLC36A2, FBXO48, CA6, MACC1, GAN, ZNF626, NUP43, PCDHB13, ASB3, NABP1, LIN7C, CADM1,
ATRX, HACE1, EPM2AIP1, ESR2, RFFL, GFOD1, NEK5, SLC30A4, MLANA, DCP1A, C1orf167, ZNF70, RP11-231P20.2, VHL, RHD, FGF23, IL1RAPL1, ZNF557, ARHGAP28, MARVELD2, HLA-DQA1, C17orf75, NPAS3, CRPPA, ZNF540,
RAP2C, KCNJ15, ALG10B, ARK2N, RP11-762H8.2, INIP, CNR2, GPR83, ALG14, SPATA17, ZBP1, ZNF555, KLHDC1, SNX22, CARF, SFXN2, SOX11, ZNF490, DDX52, RPL32P3, C5AR2, ANKRD45, ZDHHC21, KIR3DX1, TLR10
